right atrial isomerism
Homo sapiens, Alliance of Genome Resources disease annotations

A visceral heterotaxy that is characterized by complete atrioventricular septal defect with a common atrium and univentricular AV connection, total anomalous pulmonary drainage, and transposition or malposition of the great arteries and that has material basis in homozygous mutation in the GDF1 gene on chromosome 19p12.

Identifier: DOID:0060856
Synonyms: Ivemark syndrome; right atrial isomerisms; right atrial isomerism with asplenia
Parent terms: is a visceral heterotaxy; is a autosomal recessive disease
Evidence codes: IAGP association of genotype and phenotype; IEA electronic annotation

Associated genes (5):
- CFC1 (cryptic, EGF-CFC family member 1): implicated via orthology, IEA based on Cfc1 (Mmu)
- CFC1B (cryptic, EGF-CFC family member 1B): implicated via orthology, IEA based on Cfc1 (Mmu)
- GDF1 (growth differentiation factor 1): implicated, IAGP
- ZIC3 (Zic family zinc finger 3): implicated via orthology, IEA based on zic3 (Dre)
- ACVR2B (activin A receptor type 2B): implicated via orthology, IEA based on Acvr2b (Mmu)
